MP:0004510 myositis
Mus musculus, Enrichr library MGI Mammalian Phenotype 2017

Set type: genes associated with a phenotype

Genes (17):
- App (amyloid beta precursor protein)
- Cd59a (CD59a antigen)
- Cebpb (CCAAT/enhancer binding protein beta)
- Col13a1 (collagen, type XIII, alpha 1)
- Dmd (dystrophin, muscular dystrophy)
- Itgb3 (integrin beta 3)
- Lama2 (laminin, alpha 2)
- Large1 (LARGE xylosyl- and glucuronyltransferase 1)
- Myh4 (myosin, heavy polypeptide 4, skeletal muscle)
- Pax7 (paired box 7)
- Rela (Rela proto-oncogene, NFKB subunit)
- Relb (Relb proto-oncogene, NFKB subunit)
- Sgcb (sarcoglycan, beta (dystrophin-associated glycoprotein))
- Sh3bp2 (SH3-domain binding protein 2)
- Socs1 (suppressor of cytokine signaling 1)
- Syt7 (synaptotagmin VII)
- Ttn (titin)
